GO term: enzyme regulator activity
Species: Macaca mulatta
Database: Gene Ontology annotations
Description: A molecular function regulator that modulates a catalytic activity.
Identifier: GO:0030234
Synonyms: catalytic regulator activity; enzyme modulator
Parent terms: is a molecular function regulator activity
Child terms with annotated genes: enzyme inhibitor activity (396); enzyme activator activity (570); cyclase regulator activity (17); kinase regulator activity (263); phosphatase regulator activity (102); nitric-oxide synthase regulator activity (5); histone deacetylase regulator activity (4); histone acetyltransferase regulator activity (1); ornithine decarboxylase regulator activity (5); cysteine-type endopeptidase regulator activity involved in apoptotic process (18); ligase regulator activity (1); ubiquitin-protein transferase regulator activity (24); GTP cyclohydrolase I regulator activity (1); nucleoside-triphosphatase regulator activity (469); peptidase regulator activity (234); methyltransferase regulator activity (4)
Aspect: molecular function
Further genes annotated only to more specific terms: 1251
Evidence codes: IBA biological aspect of ancestor; IEA electronic annotation

Genes annotated directly (3):
- DPM2 (dolichyl-phosphate mannosyltransferase subunit 2, regulatory): enables, IEA; IBA
- THADA (THADA armadillo repeat containing): enables, IBA; IEA
- RAB3GAP2 (RAB3 GTPase activating non-catalytic protein subunit 2): contributes to, IBA | enables, IEA

Genes annotated directly: enables, IBA (12):
- A0A5F7Z834
- A0A5F7ZJ50
- A0A5F8AKN5
- ACTR5 (actin related protein 5)
- CALM1 (calmodulin 1)
- CALML5 (calmodulin like 5)
- CALML6 (calmodulin like 6)
- CNPY1 (canopy FGF signaling regulator 1)
- COX6A2 (cytochrome c oxidase subunit 6A2)
- LOC696956
- PRPSAP1 (phosphoribosyl pyrophosphate synthetase associated protein 1)
- SCG5 (secretogranin V)

Genes annotated directly: enables, IEA (12):
- AHCYL1 (adenosylhomocysteinase like 1)
- BRCC3 (BRCA1/BRCA2-containing complex subunit 3)
- MAT2B (methionine adenosyltransferase 2B)
- MTMR9 (myotubularin related protein 9)
- PSMD1 (proteasome 26S subunit, non-ATPase 1)
- PSMD2 (proteasome 26S subunit ubiquitin receptor, non-ATPase 2)
- PSMD3 (proteasome 26S subunit, non-ATPase 3)
- RGN (regucalcin)
- SEPTIN2 (septin 2)
- SLN (sarcolipin)
- TRIB1 (tribbles pseudokinase 1)
- WDR6 (WD repeat domain 6)
